Phenotype: Neoplasia of the nasopharynx
Species: Homo sapiens
Database: Human Phenotype Ontology gene annotations
Identifier: HP:0100630
Synonyms: Nasopharyngeal neoplasm; Neoplasm of the nasopharynx
Parent terms: is a Abnormal nasopharynx morphology; is a Neoplasm of the respiratory system
Child terms with annotated genes: Neoplasm of the nose (3); Neoplasm of the pharynx (2)

Genes with this phenotype in their diseases (2):
- MST1R (macrophage stimulating 1 receptor): nasopharyngeal carcinoma, susceptibility to, 3 (OMIM:617075, 7/13)
- TP53 (tumor protein p53): nasopharynx carcinoma (OMIM:607107)

Further genes annotated to more specific terms (3):
PRKAR1A PDE11A STK11
